GO term: mRNA stabilization
Species: Danio rerio
Database: Gene Ontology annotations
Description: Prevention of degradation of mRNA molecules. In the absence of compensating changes in other processes, the slowing of mRNA degradation can result in an overall increase in the population of active mRNA molecules.
Identifier: GO:0048255
Parent terms: is a regulation of mRNA stability; is a RNA stabilization; is a negative regulation of mRNA catabolic process
Child terms with annotated genes: CRD-mediated mRNA stabilization (4); 3'-UTR-mediated mRNA stabilization (6)
Aspect: biological process
Evidence codes: IBA biological aspect of ancestor; IEA electronic annotation; IMP mutant phenotype; ISS sequence or structural similarity

Genes annotated directly (9):
- ybx1 (Y box binding protein 1): involved in, IMP PMID:31399345
- vip (vasoactive intestinal peptide): involved in, ISS
- dnd1 (DND microRNA-mediated repression inhibitor 1): acts upstream of or within, IMP PMID:18155131 | involved in, IBA
- rbm24a (RNA binding motif protein 24a): acts upstream of or within, IMP PMID:32170011 | involved in, ISS; IBA
- zc3h14 (zinc finger CCCH-type containing 14): involved in, ISS
- larp1b (La ribonucleoprotein 1B): involved in, IEA
- tent5c (terminal nucleotidyltransferase 5C): involved in, ISS; IBA
- gdnfa (glial cell derived neurotrophic factor a): involved in, ISS
- larp1 (La ribonucleoprotein 1, translational regulator): involved in, IEA

Genes annotated directly: involved in, IBA (4):
rbm24b, tent5aa, tent5d, meioc

Further genes annotated to more specific terms (10):
- hnrnpa0a (heterogeneous nuclear ribonucleoprotein A0a)
- qkia (QKI, KH domain containing, RNA binding a)
- igf2bp2a (insulin like growth factor 2 mRNA binding protein 2a)
- dazl (deleted in azoospermia like)
- igf2bp3 (insulin like growth factor 2 mRNA binding protein 3)
- elavl1a (ELAV like RNA binding protein 1a)
- igf2bp1 (insulin like growth factor 2 mRNA binding protein 1)
- elavl1b (ELAV like RNA binding protein 1b)
- igf2bp2b (insulin like growth factor 2 mRNA binding protein 2b)
- elavl4 (ELAV like RNA binding protein 4)
